# miR-143-3p

Organism: Homo sapiens
Source: TargetScan Human 7.2
Method: predicted from conserved seed matches in 3' UTRs; 8mer sites are usually the strongest, then 7mer-m8 and 7mer-A1

Predicted targets whose best site is 7mer-a1 (96):
TSKU NOVA1 TRPC5 ENPP1 CDH5 THRA THY1 CACHD1 NDUFB9 C6orf62 RIMS3 CHD6 PXMP4 PTGS2 SACK1F LIFR TMEM41B PTGIR FSCN1 CLASP2 SIT1 OSER1 RER1 BPTF FKBP5
TRPS1 SOX5 MRTFB ASH1L TNPO3 RNF11 ZC3H15 DLG3 CCN2 PGK1 CPEB2 KCMF1 FIGN MARCKS HECTD1 DDX6 MBOAT2 PDGFRA SVIL EBF4 KMT2D IGF1R TXNL1 FNDC5 IRAG1
SOX6 ABHD17B SCN2B STOX2 SLU7 HRK ITGB1BP1 CNNM2 STMN3 DNAJB1 PODXL HTR2A TNRC6C INO80 ZDHHC18 MAPK1 EPOR RNF152 MPPED1 HSPA4L THBS1 METAP1 COL5A3 THRB COLEC10
CTBP2 APTX USP42 SLC5A12 SESTD1 ZEB1 SZT2 PDIA6 BBC3 FBXO46 LPAR2 RSF1 NDFIP1 RARG KCNK10 UPF2 ARL6 SLC25A25 BCL2 ARHGEF1 AMER1

Predicted targets whose best site is 7mer-m8 (180):
LARP4, KANK4, RETREG2, ADGRA2, PDPR, STAB2, COL1A1, CASP2, SLC30A8, CTNND1, CYB561D1, TENT4B, MARCHF3, SEPTIN11, HOXB2, AKIRIN1, BMPR2, PC, RASGEF1B, GPALPP1, TTYH3, PHF13, GEMIN5, ARHGEF40, HDAC7,
AAK1, CREBZF, KLF12, KAT7, COL5A2, KLLN, ADD3, KREMEN2, NRAS, ITGA11, TENM4, SLC37A2, SENP2, TMEM127, LIMK2, MYPN, CAMKK2, ZHX3, STRIP1, CSNK1G3, MIGA2, SLC35F1, GABARAPL1, ESRRG, YIF1B,
LBH, DOCK2, GGA2, TMEM132B, KLF13, LRP12, CALM1, DYNLL2, MLLT3, TM2D2, RASAL2, ZNF148, URM1, SPRY3, DST, SLC16A7, PLEKHO2, DCAKD, PSD3, CCDC184, PTPN4, IGF2R, TSHR, SYT3, GXYLT1,
NFIC, CELF2, GPX8, UCK2, RNF115, PSTPIP1, SUMO3, KIF3B, WSCD1, SLC22A7, ALDH1L1, TUBGCP6, VWA1, STRN3, CACNA1C, GXYLT2, TAPBP, MAPK4, ZNF618, KCNB1, RLIM, TTLL3, TERT, SMNDC1, MEGF9,
VANGL2, DTNB, POC1A, SLC35B2, CREBL2, RBM7, VMP1, RSRC2, SOBP, TGIF2, XPO5, BSN, POLH, MRC2, REEP3, SINHCAF, MYO1A, DYRK1B, NOVA2, TMEM135, YARS2, HHLA2, EGLN1, FAM117A, TOB2,
SMARCD2, BCORL1, GPR180, MIPOL1, RBM27, ATL2, MAP1B, SCAF8, DELE1, RAB7A, BLMH, EBF1, ATP8A2, NFATC2, SVEP1, VIRMA, SDC3, WWC3, PAG1, CCDC149, ADCYAP1R1, KIF26B, MEX3B, CNNM3, SAMD8,
PTPN11, NRG1, KCNH8, GUF1, ZNF275, ARPC4-TTLL3, FNDC3B, CBFB, CORO2B, CCDC93, PLEKHM3, OLFM2, GRIPAP1, FGF1, N4BP2L1, TNS3, ABHD17A, SLC39A2, DNAAF19, PHLDB1, SORCS1, IL6R, TRAM2, STXBP1, C2orf68,
SLC38A9, LASP1, NEURL1, TMEM252, DNMT3A

Predicted targets whose best site is 8mer (221):
MIP, SACK1G, GLI3, NCBP1, CHEK2, ZSCAN20, TRAPPC8, CPD, TMEM167B, QKI, AFF1, SLCO2A1, MCF2, GCNT1, HTR2C, KDM2A, PPM1E, UBE2E1, KCND1, C1orf115, PNPO, KRT80, PTPRT, CACNA1A, ARHGAP26,
SIX4, FGF9, VAPB, MSL1, MAPK7, AHCYL1, RAB11FIP1, CBL, COX17, RMND5A, INSYN2B, POGK, MAP3K7, HIPK2, FAM168A, LARP1, NT5C1A, QDPR, PAN3, JAKMIP2, SLC39A10, SECISBP2L, SLC35A4, SLC38A2, PCMT1,
HABP2, CHST10, TMEM121, TNFRSF11A, C6orf132, PLPP3, CDK1, MEDAG, ATP6V1A, HS3ST3B1, TSC22D3, AP2B1, C1orf74, DCX, PRKCE, AMOTL1, HMGCR, TUB, KLF5, COL27A1, TPM3, LINC01101, NFATC1, FADS6, FAXC,
DVL3, NCOA7, MYORG, HK2, SLC4A8, SH3PXD2A, TCF20, ITGB8, ZNF570, DKFZP779J2370, MPST, PHTF2, CTDSPL2, RASSF6, FRS2, TXLNB, SRSF11, VPS37A, FOSL2, MYO6, ZBTB16, SND1, CRELD1, MIX23, ZNF236,
PLAGL2, CRLF3, NECAP1, OSTN, ASAP3, DAPK1, KLC2, ENPP5, ARID3B, NRG2, ZNF583, SLC39A11, ITM2B, EVX2, EXOC6B, OTUD4, GDF10, TARDBP, ASB6, INO80D, NEXMIF, TATDN2, ERCC6, MFAP3, GID8,
KCNC1, ITGA6, ETV6, EPS8, ZBTB44, TET2, GRHL2, AGO1, GNS, PHF6, SLC30A1, NAA25, USP46, VASH1, SELENOI, GIGYF2, TMOD2, PEX5L, HAT1, LMO4, PSME4, SERPINE1, UPF1, ANKRD33B, SLC2A9,
PRPF19, STAC, PTBP3, PDE3B, TET1, ZBTB20, LIMK1, ANKRD12, SCAMP4, A1CF, KIF3C, AMMECR1, USP45, TIGD5, NXF1, BRD2, GOLM1, TMEM134, LRRC8B, TANC2, GHR, DIP2B, ATP11C, UBXN2B, HLA-DQA2,
SLC6A16, PAQR3, SLC25A15, IGFBP5, TTPA, BMPR1A, COL25A1, EFS, MAB21L1, ABHD14A, NUAK2, CBX5, CHCHD4, RBM24, SIDT1, EPM2AIP1, AKAP13, ABL2, FAR1, KIAA1614, RICTOR, MYBL2, UBE2E3, ST8SIA4, EPG5,
SMAD3, GFPT2, ATG2B, MOGS, SLC7A11, SLC16A2, KRAS, NPR3, PATJ, ZC4H2, FRMD5, NIPSNAP1, MAF, MSI2, ERBB3, MAD2L1, GPD2, ATP10A, DLK1, VTI1B, RPS6KL1
